Organism: Homo sapiens
Source: Probes & Drugs

Targets (59):
- GABRB2 (gamma-aminobutyric acid type A receptor subunit beta2): biochemical pActivity 5.0
- GRIN2B (glutamate ionotropic receptor NMDA type subunit 2B): biochemical pActivity 6.0
- HRH4 (histamine receptor H4): biochemical pActivity 5.0
- OPRD1 (opioid receptor delta 1): biochemical pActivity 5.0
- HTR1A (5-hydroxytryptamine receptor 1A): biochemical pActivity 6.65
- GABRA6 (gamma-aminobutyric acid type A receptor subunit alpha6): biochemical pActivity 5.0
- GABRG2 (gamma-aminobutyric acid type A receptor subunit gamma2): biochemical pActivity 5.0
- DRD5 (dopamine receptor D5): biochemical pActivity 5.0
- GABRQ (gamma-aminobutyric acid type A receptor subunit theta): biochemical pActivity 5.0
- HRH1 (histamine receptor H1): biochemical pActivity 5.34
- ADRA1B (adrenoceptor alpha 1B): biochemical pActivity 5.0
- OPRK1 (opioid receptor kappa 1): biochemical pActivity 5.65
- GRIN2A (glutamate ionotropic receptor NMDA type subunit 2A): biochemical pActivity 6.0
- HTR4 (5-hydroxytryptamine receptor 4): biochemical pActivity 5.18
- DRD1 (dopamine receptor D1): biochemical pActivity 5.48
- TMEM97 (transmembrane protein 97): biochemical pActivity 5.72
- HTR6 (5-hydroxytryptamine receptor 6): biochemical pActivity 5.18
- GABRA4 (gamma-aminobutyric acid type A receptor subunit alpha4): biochemical pActivity 5.0
- ADRA2B (adrenoceptor alpha 2B): biochemical pActivity 5.56
- HTR2B (5-hydroxytryptamine receptor 2B): biochemical pActivity 6.63
- SLC6A3 (solute carrier family 6 member 3): biochemical pActivity 5.67
- CHRM1 (cholinergic receptor muscarinic 1): biochemical pActivity 5.4
- HTR3A (5-hydroxytryptamine receptor 3A): biochemical pActivity 5.42
- GABRA2 (gamma-aminobutyric acid type A receptor subunit alpha2): biochemical pActivity 5.0
- DRD2 (dopamine receptor D2): biochemical pActivity 5.38
- GABRP (gamma-aminobutyric acid type A receptor subunit pi): biochemical pActivity 5.0
- GABRA1 (gamma-aminobutyric acid type A receptor subunit alpha1): biochemical pActivity 5.0
- GABRA5 (gamma-aminobutyric acid type A receptor subunit alpha5): biochemical pActivity 5.0
- GABRG3 (gamma-aminobutyric acid type A receptor subunit gamma3): biochemical pActivity 5.0
- GRIN2C (glutamate ionotropic receptor NMDA type subunit 2C): biochemical pActivity 6.0
- CHRM2 (cholinergic receptor muscarinic 2): biochemical pActivity 5.38
- OPRM1 (opioid receptor mu 1): biochemical pActivity 5.0
- HTR2C (5-hydroxytryptamine receptor 2C): biochemical pActivity 5.26
- GABRD (gamma-aminobutyric acid type A receptor subunit delta): biochemical pActivity 5.0
- ADRB2 (adrenoceptor beta 2): biochemical pActivity 5.0
- GABRE (gamma-aminobutyric acid type A receptor subunit epsilon): biochemical pActivity 5.0
- DRD3 (dopamine receptor D3): biochemical pActivity 5.5
- CHRM3 (cholinergic receptor muscarinic 3): biochemical pActivity 5.0
- GABRB3 (gamma-aminobutyric acid type A receptor subunit beta3): biochemical pActivity 5.0
- GABRA3 (gamma-aminobutyric acid type A receptor subunit alpha3): biochemical pActivity 5.0
- HTR7 (5-hydroxytryptamine receptor 7): biochemical pActivity 5.68
- HTR1D (5-hydroxytryptamine receptor 1D): biochemical pActivity 5.5
- DRD4 (dopamine receptor D4): agonist; biochemical pActivity 8.52; cellular pActivity 8.52
- HRH2 (histamine receptor H2): biochemical pActivity 5.72
- GRIN3A (glutamate ionotropic receptor NMDA type subunit 3A): biochemical pActivity 6.0
- GABRB1 (gamma-aminobutyric acid type A receptor subunit beta1): biochemical pActivity 5.0
- ADRA2A (adrenoceptor alpha 2A): biochemical pActivity 5.0
- ADRB1 (adrenoceptor beta 1): biochemical pActivity 5.0
- GRIN1 (glutamate ionotropic receptor NMDA type subunit 1): biochemical pActivity 6.0
- HTR2A (5-hydroxytryptamine receptor 2A): biochemical pActivity 5.5
- HRH3 (histamine receptor H3): biochemical pActivity 5.0
- ADRA1A (adrenoceptor alpha 1A): biochemical pActivity 5.0
- GRIN2D (glutamate ionotropic receptor NMDA type subunit 2D): biochemical pActivity 6.0
- ADRA2C (adrenoceptor alpha 2C): biochemical pActivity 5.0
- HTR1B (5-hydroxytryptamine receptor 1B): biochemical pActivity 5.48
- GABRG1 (gamma-aminobutyric acid type A receptor subunit gamma1): biochemical pActivity 5.0
- GRIN3B (glutamate ionotropic receptor NMDA type subunit 3B): biochemical pActivity 6.0
- HTR1E (5-hydroxytryptamine receptor 1E): biochemical pActivity 5.0
- HTR5A (5-hydroxytryptamine receptor 5A): biochemical pActivity 5.24

Compound: UCSF924
